Organism: Homo sapiens
Source: miEAA, GO Annotations indirect mature

microRNAs (222):
hsa-let-7a-3p, hsa-miR-1-3p, hsa-miR-106a-5p, hsa-miR-106b-5p, hsa-miR-122-5p, hsa-miR-1227-3p, hsa-miR-1238-3p, hsa-miR-124-3p, hsa-miR-1250-3p, hsa-miR-1252-5p, hsa-miR-1273h-5p, hsa-miR-1278, hsa-miR-129-5p, hsa-miR-1295b-3p, hsa-miR-1306-5p, hsa-miR-1307-3p, hsa-miR-134-5p, hsa-miR-143-5p, hsa-miR-146a-3p, hsa-miR-149-3p, hsa-miR-150-5p, hsa-miR-153-5p, hsa-miR-17-5p, hsa-miR-183-3p, hsa-miR-185-3p,
hsa-miR-186-3p, hsa-miR-1910-3p, hsa-miR-1911-3p, hsa-miR-193b-3p, hsa-miR-193b-5p, hsa-miR-1976, hsa-miR-204-5p, hsa-miR-208a-3p, hsa-miR-208b-3p, hsa-miR-20a-5p, hsa-miR-20b-5p, hsa-miR-211-5p, hsa-miR-212-5p, hsa-miR-216b-5p, hsa-miR-24-3p, hsa-miR-25-3p, hsa-miR-298, hsa-miR-301a-5p, hsa-miR-301b-5p, hsa-miR-30b-3p, hsa-miR-30c-1-3p, hsa-miR-30c-2-3p, hsa-miR-3118, hsa-miR-3122, hsa-miR-3135b,
hsa-miR-3145-5p, hsa-miR-3160-3p, hsa-miR-3164, hsa-miR-3165, hsa-miR-3170, hsa-miR-3184-5p, hsa-miR-3191-5p, hsa-miR-32-5p, hsa-miR-326, hsa-miR-330-5p, hsa-miR-335-5p, hsa-miR-34b-3p, hsa-miR-3614-5p, hsa-miR-3621, hsa-miR-3622b-5p, hsa-miR-363-3p, hsa-miR-363-5p, hsa-miR-3652, hsa-miR-3658, hsa-miR-3664-3p, hsa-miR-3667-5p, hsa-miR-367-3p, hsa-miR-3674, hsa-miR-3675-5p, hsa-miR-3680-3p,
hsa-miR-3689a-3p, hsa-miR-3689b-3p, hsa-miR-3689c, hsa-miR-378a-5p, hsa-miR-382-3p, hsa-miR-383-3p, hsa-miR-3913-5p, hsa-miR-3921, hsa-miR-3934-3p, hsa-miR-3973, hsa-miR-423-5p, hsa-miR-4283, hsa-miR-4284, hsa-miR-4287, hsa-miR-4325, hsa-miR-4329, hsa-miR-4428, hsa-miR-4430, hsa-miR-4433a-3p, hsa-miR-4437, hsa-miR-4452, hsa-miR-4480, hsa-miR-4487, hsa-miR-4489, hsa-miR-450a-1-3p,
hsa-miR-450b-5p, hsa-miR-4514, hsa-miR-4524a-3p, hsa-miR-4524b-3p, hsa-miR-455-3p, hsa-miR-4635, hsa-miR-4638-5p, hsa-miR-4640-5p, hsa-miR-4645-5p, hsa-miR-4653-5p, hsa-miR-4659a-3p, hsa-miR-4659b-3p, hsa-miR-4670-3p, hsa-miR-4673, hsa-miR-4685-3p, hsa-miR-4692, hsa-miR-4707-5p, hsa-miR-4726-5p, hsa-miR-4728-5p, hsa-miR-4732-5p, hsa-miR-4742-3p, hsa-miR-4753-3p, hsa-miR-4757-5p, hsa-miR-4768-3p, hsa-miR-4768-5p,
hsa-miR-4778-3p, hsa-miR-4779, hsa-miR-483-5p, hsa-miR-485-5p, hsa-miR-4999-5p, hsa-miR-499a-5p, hsa-miR-5008-5p, hsa-miR-504-3p, hsa-miR-507, hsa-miR-508-5p, hsa-miR-5088-3p, hsa-miR-510-3p, hsa-miR-516b-5p, hsa-miR-5186, hsa-miR-518c-5p, hsa-miR-5193, hsa-miR-5197-3p, hsa-miR-519d-3p, hsa-miR-519d-5p, hsa-miR-526b-3p, hsa-miR-526b-5p, hsa-miR-548ao-3p, hsa-miR-548av-5p, hsa-miR-548az-5p, hsa-miR-548e-5p,
hsa-miR-548k, hsa-miR-548t-5p, hsa-miR-550b-2-5p, hsa-miR-557, hsa-miR-5571-5p, hsa-miR-558, hsa-miR-5587-3p, hsa-miR-5693, hsa-miR-6085, hsa-miR-6089, hsa-miR-627-3p, hsa-miR-630, hsa-miR-640, hsa-miR-6499-3p, hsa-miR-6500-3p, hsa-miR-6511a-5p, hsa-miR-6512-3p, hsa-miR-6513-5p, hsa-miR-6516-5p, hsa-miR-665, hsa-miR-670-3p, hsa-miR-6720-5p, hsa-miR-6734-3p, hsa-miR-6744-3p, hsa-miR-6744-5p,
hsa-miR-6745, hsa-miR-6749-3p, hsa-miR-6763-3p, hsa-miR-6764-3p, hsa-miR-6778-3p, hsa-miR-6779-5p, hsa-miR-6780a-3p, hsa-miR-6780a-5p, hsa-miR-6785-5p, hsa-miR-6788-5p, hsa-miR-6790-3p, hsa-miR-6799-5p, hsa-miR-6808-3p, hsa-miR-6809-3p, hsa-miR-6813-5p, hsa-miR-6817-3p, hsa-miR-6820-3p, hsa-miR-6821-3p, hsa-miR-6824-3p, hsa-miR-6832-3p, hsa-miR-6832-5p, hsa-miR-6833-3p, hsa-miR-6843-3p, hsa-miR-6844, hsa-miR-6848-3p,
hsa-miR-6849-3p, hsa-miR-6855-5p, hsa-miR-6873-3p, hsa-miR-6875-3p, hsa-miR-6878-3p, hsa-miR-6881-3p, hsa-miR-6883-5p, hsa-miR-6884-5p, hsa-miR-7106-5p, hsa-miR-7110-3p, hsa-miR-7111-3p, hsa-miR-7155-5p, hsa-miR-758-3p, hsa-miR-766-3p, hsa-miR-7703, hsa-miR-7977, hsa-miR-8054, hsa-miR-877-3p, hsa-miR-887-5p, hsa-miR-92a-3p, hsa-miR-92b-3p, hsa-miR-93-5p

microRNA set: cytidine to uridine editing (GO:0016554)
